vericiguat
Homo sapiens, Probes & Drugs

Targets (5):
- GUCY1A1 (guanylate cyclase 1 soluble subunit alpha 1): activator; drug target
- GUCY1A2 (guanylate cyclase 1 soluble subunit alpha 2): activator
- GUCY1B1 (guanylate cyclase 1 soluble subunit beta 1): activator
- GUCY1B2 (guanylate cyclase 1 soluble subunit beta 2 (pseudogene)): activator; drug target
- GUCY2D (guanylate cyclase 2D, retinal): modulator
